Organism: Rattus norvegicus
Source: Gene Ontology annotations
Aspect: biological process
Evidence codes: IBA biological aspect of ancestor

Genes annotated directly: involved in, IBA (5):
Dnm1, Dnm2, Dnm3, Mx1, Mx2

Further genes annotated to more specific terms (1):
- Cltb (clathrin, light chain B)

GO term: synaptic vesicle budding from presynaptic endocytic zone membrane
Evagination of the presynaptic membrane, resulting in the formation of a new synaptic vesicle.
Identifier: GO:0016185
Synonyms: synaptic vesicle budding from pre-synaptic membrane; synaptic vesicle budding involved in synaptic vesicle endocytosis
Parent terms: is a synaptic vesicle budding; part of synaptic vesicle endocytosis
Child terms with annotated genes: synaptic vesicle coating (1)
